Organism: Caenorhabditis elegans
Source: Alliance of Genome Resources curated wild-type expression

Genes expressed here (138):
- acr-5 (Acetylcholine receptor subunit alpha-type acr-5): (Nematoda Life Stage, in situ reporter) PMID:33378642
- alh-1 (Aldehyde dehydrogenase domain-containing protein;aldehyde dehydrogenase (NAD(+))): (Nematoda Life Stage, in situ reporter) PMID:15338614
- C15C8.4 (Alpha-2-macroglobulin RAP C-terminal domain-containing protein): (Nematoda Life Stage, in situ reporter) PMID:33378642; (Nematoda Life Stage, in situ reporter) PMID:24098140
- C35D10.12 (Methyltransferase type 11 domain-containing protein): (Nematoda Life Stage, in situ reporter) PMID:15338614
- cam-1 (Tyrosine-protein kinase receptor cam-1): (Nematoda Life Stage, in situ reporter) PMID:10556063; (Nematoda Life Stage, in situ reporter) PMID:28993416
- ced-4 (Cell death protein 4): (Nematoda Life Stage, in situ reporter) PMID:15338614
- ceh-100 (Homeobox domain-containing protein): (L4 larva Ce, expression assay) PMID:32814896
- ceh-14 (LIM/homeobox protein ceh-14): (L4 larva Ce, in situ reporter) PMID:32814896; (Nematoda Life Stage, immunohistochemistry) PMID:10774727; 2 more
- ceh-21 (Homeobox protein ceh-21): (L4 larva Ce, in situ reporter) PMID:32814896
- ceh-30 (Homeobox protein ceh-30): (L4 larva Ce, in situ reporter) PMID:32814896
- ceh-38 (Homeobox protein ceh-38;One cut domain family member): (L4 larva Ce, in situ reporter) PMID:32814896
- ceh-39 (Homeobox protein ceh-39): (L4 larva Ce, in situ reporter) PMID:32814896
- ceh-41 (Homeobox domain-containing protein): (L4 larva Ce, in situ reporter) PMID:32814896
- ceh-44 (Homeobox protein cut-like ceh-44): (L4 larva Ce, expression assay) PMID:32814896
- ceh-48 (One cut domain family member): (L4 larva Ce, in situ reporter) PMID:32814896
- ceh-51 (Homeobox protein ceh-51): (Nematoda Life Stage, in situ reporter) PMID:15338614
- ceh-58 (Homeobox domain-containing protein): (L4 larva Ce, expression assay) PMID:32814896
- ceh-74 (Homeobox domain-containing protein): (L4 larva Ce, in situ reporter) PMID:32814896
- ceh-82 (Homeobox domain-containing protein): (L4 larva Ce, in situ reporter) PMID:32814896
- ceh-88 (Homeobox domain-containing protein): (L4 larva Ce, in situ reporter) PMID:32814896
- ceh-89 (Homeodomain-only protein): (L4 larva Ce, expression assay) PMID:32814896
- che-7 (Innexin): (Nematoda Life Stage, in situ reporter) PMID:19621339
- coq-8 (Atypical kinase coq-8, mitochondrial): (Nematoda Life Stage, in situ reporter) PMID:16412698
- cox-11 (Cytochrome c oxidase assembly protein COX11, mitochondrial): (Nematoda Life Stage, in situ reporter) PMID:15338614
- cyp-14A3 (CYtochrome P450 family): (Nematoda Life Stage, in situ reporter) PMID:15338614
- daf-1 (Cell surface receptor daf-1): (Nematoda Life Stage, in situ reporter) PMID:10887089
- daf-28 (uncharacterized protein): (Nematoda Life Stage, in situ reporter) PMID:25128585
- daf-4 (Cell surface receptor daf-4;Serine/threonine-protein kinase receptor;receptor protein serine/threonine kinase): (Nematoda Life Stage, in situ reporter) PMID:10887089
- dkf-1 (Serine/threonine-protein kinase dkf-1): (Nematoda Life Stage, in situ reporter) PMID:16613841
- dop-5 (G-protein coupled receptors family 1 profile domain-containing protein): (Nematoda Life Stage, in situ reporter) PMID:27984591
- F56A8.3 (Disease resistance R13L4/SHOC-2-like LRR domain-containing protein;uncharacterized protein): (Nematoda Life Stage, in situ reporter) PMID:24098140
- flp-5 (GAKFIRF-amide): (Nematoda Life Stage, in situ reporter) PMID:28143932; (Nematoda Life Stage, in situ reporter) PMID:15236235
- flp-6 (QQDSEVEREMM): (Nematoda Life Stage, in situ reporter) PMID:33378642; (Nematoda Life Stage, in situ reporter) PMID:15236235
- gcy-1 (Receptor-type guanylate cyclase gcy-1): (Nematoda Life Stage, in situ reporter) PMID:16547101
- gcy-14 (Receptor-type guanylate cyclase gcy-14): (Nematoda Life Stage, in situ reporter) PMID:16547101
- gcy-2 (pseudo): (Nematoda Life Stage, in situ reporter) PMID:16547101; (Nematoda Life Stage, in situ reporter) PMID:33378642
- gcy-3 (Guanylate cyclase;Receptor-type guanylate cyclase gcy-3): (Nematoda Life Stage, in situ reporter) PMID:16547101
- gpa-2 (Guanine nucleotide-binding protein alpha-2 subunit): (Nematoda Life Stage, in situ reporter) PMID:9055081; (Nematoda Life Stage, in situ reporter) PMID:12490565
- gpa-3 (Guanine nucleotide-binding protein alpha-3 subunit): (Nematoda Life Stage, in situ reporter) PMID:9055081; (Nematoda Life Stage, in situ reporter) PMID:33378642
- grd-6 (Ground-like domain-containing protein): (Nematoda Life Stage, in situ reporter) PMID:15338614
- grl-6 (Ground-like domain-containing protein): (Nematoda Life Stage, in situ reporter) PMID:17076889
- hasp-1 (non-specific serine/threonine protein kinase): (Nematoda Life Stage, in situ reporter) PMID:18629017
- hlh-29 (BHLH domain-containing protein): (Nematoda Life Stage, in situ reporter) PMID:17258327
- homt-1 (Alpha N-terminal protein methyltransferase 1): (Nematoda Life Stage, in situ reporter) PMID:17573073
- ins-26 (INSulin related): (Nematoda Life Stage, in situ reporter) PMID:25128585
- ins-3 (putative insulin-like peptide beta-type 3): (Nematoda Life Stage, in situ reporter) PMID:25128585
- ins-4 (putative insulin-like peptide beta-type 1): (Nematoda Life Stage, in situ reporter) PMID:25128585
- ins-5 (Putative insulin-like peptide beta-type 6): (Nematoda Life Stage, in situ reporter) PMID:25128585
- ins-6 (putative insulin-like peptide beta-type 5): (Nematoda Life Stage, in situ reporter) PMID:25128585
- inx-17 (Innexin-17): (Nematoda Life Stage, in situ reporter) PMID:19621339
- inx-18 (Innexin): (Nematoda Life Stage, in situ reporter) PMID:19621339
- inx-3 (Innexin-3): (Nematoda Life Stage, in situ reporter) PMID:19621339
- inx-7 (Innexin;Innexin-7): (Nematoda Life Stage, in situ reporter) PMID:19621339
- irx-1 (Putative iroquois-class homeodomain protein irx-1): (L4 larva Ce, in situ reporter) PMID:32814896
- let-2 (Collagen alpha-2(IV) chain): (Nematoda Life Stage, in situ reporter) PMID:15338614
- lev-8 (AcetylCholine Receptor): (Nematoda Life Stage, in situ reporter) PMID:15773900
- lgc-35 (Gamma-aminobutyric acid receptor subunit beta): (Nematoda Life Stage, in situ reporter) PMID:25673867
- lim-6 (LIM/homeobox protein lim-6): (L4 larva Ce, in situ reporter) PMID:32814896; (comma embryo Ce, in situ reporter) PMID:28993416; 2 more
- lin-41 (Protein lin-41): (Nematoda Life Stage, expression assay) PMID:35622497
- lite-1 (High-energy light unresponsive protein 1): (Nematoda Life Stage, in situ reporter) PMID:18687026; (Nematoda Life Stage, in situ reporter) PMID:25640076
- mec-1 (BPTI/Kunitz inhibitor domain-containing protein;CRE-MEC-1 protein;Papilin): (Nematoda Life Stage, in situ reporter) PMID:15572111
- mir-234 (ncRNA): (adult Ce, in situ reporter) PMID:31200102; (3-fold embryo Ce, in situ reporter) PMID:31200102; 2 more
- nhr-22 (Nuclear hormone receptor family member nhr-22): (Nematoda Life Stage, in situ reporter) PMID:18629017
- nlp-14 (Neuropeptide-Like Protein): (Nematoda Life Stage, in situ reporter) PMID:23577128
- nmgp-1 (Neuronal Membrane GlycoProtein): (adult hermaphrodite Ce, in situ reporter) PMID:34816431
- paqr-2 (Adiponectin receptor protein): (Nematoda Life Stage, in situ reporter) PMID:21712952
- pdf-1 (Pigment dispersing factor homolog pdf-1): (Nematoda Life Stage, in situ reporter) PMID:19686386; (Nematoda Life Stage, in situ reporter) PMID:23143519; 1 more
- pdf-2 (Pigment dispersing factor homolog pdf-2): (Nematoda Life Stage, in situ reporter) PMID:19686386
- pha-4 (Defective pharyngeal development protein 4): (Nematoda Life Stage, in situ reporter) PMID:18587405
- pin-2 (LIM domain-containing protein pin-2): (Nematoda Life Stage, in situ reporter) PMID:12490565
- pnc-1 (nicotinamidase): (Nematoda Life Stage, in situ reporter) PMID:24753121
- pxf-1 (Rap guanine nucleotide exchange factor;Rap guanine nucleotide exchange factor 2): (Nematoda Life Stage, in situ reporter) PMID:15525675
- R02E12.4 (Tektin): (Nematoda Life Stage, in situ reporter) PMID:15338614
- R144.11 (DUF5683 domain-containing protein): (Nematoda Life Stage, in situ reporter) PMID:15338614
- rgs-8.1 (RGS domain-containing protein): (L3 larva Ce, in situ reporter) PMID:29301909
- scd-2 (ALK tyrosine kinase receptor homolog scd-2): (Nematoda Life Stage, in situ reporter) PMID:15338614
- ser-1 (G-protein coupled receptors family 1 profile domain-containing protein): (Nematoda Life Stage, in situ reporter) PMID:16291940; (Nematoda Life Stage, in situ reporter) PMID:17443782; 1 more
- ser-2 (G-protein coupled receptors family 1 profile domain-containing protein;Tyramine receptor Ser-2): (Nematoda Life Stage, in situ reporter) PMID:14568548
- sqr-1 (G-protein coupled receptors family 1 profile domain-containing protein;Putative G-protein coupled receptor F59B2.13): (Nematoda Life Stage, in situ reporter) PMID:12490565
- sra-11 (Serpentine receptor class alpha-11): (Nematoda Life Stage, in situ reporter) PMID:15177025; (Nematoda Life Stage, in situ reporter) PMID:29293491
- srab-23 (G protein-coupled receptor): (Nematoda Life Stage, in situ reporter) PMID:15338614
- srab-4 (Serpentine Receptor, class AB (Class A-like)): (Nematoda Life Stage, in situ reporter) PMID:15618405
- srb-16 (Serpentine receptor class beta-16): (Nematoda Life Stage, in situ reporter) PMID:29293491
- srbc-52 (pseudo): (Nematoda Life Stage, in situ reporter) PMID:29293491
- srd-32 (Serpentine receptor class delta-32): (Nematoda Life Stage, in situ reporter) PMID:29293491
- sre-11 (Serpentine Receptor, class E (Epsilon)): (Nematoda Life Stage, in situ reporter) PMID:15338614
- sre-30 (Serpentine receptor class epsilon-30): (Nematoda Life Stage, in situ reporter) PMID:15338614
- sre-52 (Serpentine Receptor, class E (epsilon)): (Nematoda Life Stage, in situ reporter) PMID:29293491
- srg-39 (Serpentine receptor class gamma): (Nematoda Life Stage, in situ reporter) PMID:29293491
- srg-4 (Serpentine receptor class gamma-4): (Nematoda Life Stage, in situ reporter) PMID:29293491
- srh-11 (Serpentine Receptor, class H): (Nematoda Life Stage, in situ reporter) PMID:29293491
- sri-12 (G protein-coupled receptor): (Nematoda Life Stage, in situ reporter) PMID:29293491
- sri-36 (Serpentine Receptor, class I): (Nematoda Life Stage, in situ reporter) PMID:29293491
- srj-20 (Serpentine Receptor, class J): (Nematoda Life Stage, in situ reporter) PMID:29293491
- srj-27 (Serpentine Receptor, class J): (Nematoda Life Stage, in situ reporter) PMID:29293491
- srj-38 (Serpentine receptor class J-38): (Nematoda Life Stage, in situ reporter) PMID:29293491
- srj-5 (Serpentine Receptor, class J): (Nematoda Life Stage, in situ reporter) PMID:29293491
- srr-7 (Gustatory receptor): (Nematoda Life Stage, in situ reporter) PMID:29293491
- srr-8 (Serpentine Receptor, class R): (Nematoda Life Stage, in situ reporter) PMID:29293491
- srsx-12 (G-protein coupled receptors family 1 profile domain-containing protein): (Nematoda Life Stage, in situ reporter) PMID:29293491
- srsx-30 (G-protein coupled receptors family 1 profile domain-containing protein): (Nematoda Life Stage, in situ reporter) PMID:15338614
- srsx-38 (G-protein coupled receptors family 1 profile domain-containing protein): (Nematoda Life Stage, in situ reporter) PMID:29293491
- sru-48 (Serpentine Receptor, class T): (Nematoda Life Stage, in situ reporter) PMID:29293491
- srx-10 (7TM GPCR serpentine receptor class x (Srx) domain-containing protein): (Nematoda Life Stage, in situ reporter) PMID:29293491
- srx-17 (7TM GPCR serpentine receptor class x (Srx) domain-containing protein): (Nematoda Life Stage, in situ reporter) PMID:29293491
- srxa-7 (G_PROTEIN_RECEP_F1_2 domain-containing protein): (Nematoda Life Stage, in situ reporter) PMID:29293491
- srz-102 (Serpentine Receptor, class Z): (Nematoda Life Stage, in situ reporter) PMID:29293491
- srz-104 (Serpentine Receptor, class Z): (Nematoda Life Stage, in situ reporter) PMID:29293491
- srz-13 (Serpentine Receptor, class Z): (Nematoda Life Stage, in situ reporter) PMID:15338614; (Nematoda Life Stage, in situ reporter) PMID:29293491
- srz-27 (pseudo): (Nematoda Life Stage, in situ reporter) PMID:29293491
- srz-54 (Serpentine Receptor, class Z): (Nematoda Life Stage, in situ reporter) PMID:29293491
- str-143 (Serpentine receptor class r-10): (Nematoda Life Stage, in situ reporter) PMID:29293491
- str-178 (Serpentine receptor class r-10): (Nematoda Life Stage, in situ reporter) PMID:29293491
- str-236 (Seven TM Receptor): (Nematoda Life Stage, in situ reporter) PMID:29293491
- str-247 (Seven TM Receptor): (Nematoda Life Stage, in situ reporter) PMID:29293491
- str-249 (Seven TM Receptor): (Nematoda Life Stage, in situ reporter) PMID:29293491
- str-250 (Seven TM Receptor): (Nematoda Life Stage, in situ reporter) PMID:29293491
- str-31 (Seven TM Receptor): (Nematoda Life Stage, in situ reporter) PMID:29293491
- syg-2 (Nephrin;Synaptogenesis protein syg-2): (Nematoda Life Stage, in situ reporter) PMID:19341471
- tba-2 (Tubulin alpha-2 chain): (Nematoda Life Stage, in situ reporter) PMID:8263934
- tmed-4 (GOLD domain-containing protein): (Nematoda Life Stage, in situ reporter) PMID:15338614
- tyra-3 (G-protein coupled receptors family 1 profile domain-containing protein): (Nematoda Life Stage, in situ reporter) PMID:15338614
- ubc-1 (Ubiquitin-conjugating enzyme E2 1): (Nematoda Life Stage, in situ reporter) PMID:15338614
- unc-42 (Homeobox protein unc-42): (Nematoda Life Stage, immunohistochemistry) PMID:10207148
- unc-47 (Vesicular GABA transporter): (Nematoda Life Stage, in situ reporter) PMID:12490565; (Nematoda Life Stage, in situ reporter) PMID:27740909
- unc-6 (Netrin unc-6): (Nematoda Life Stage, in situ reporter) PMID:8562088
- unc-7 (Innexin;Innexin unc-7): (Nematoda Life Stage, in situ reporter) PMID:19621339
- unc-9 (Innexin;Innexin unc-9): (Nematoda Life Stage, in situ reporter) PMID:19621339
- vab-15 (Homeobox protein vab-15): (L4 larva Ce, in situ reporter) PMID:32814896; (Nematoda Life Stage, in situ reporter) PMID:17244357
- xrn-2 (5'-3' exoribonuclease 2 homolog): (Nematoda Life Stage, in situ reporter) PMID:16122351
- zag-1 (Zinc finger E-box-binding homeobox protein zag-1): (L4 larva Ce, in situ reporter) PMID:32814896; (Nematoda Life Stage, in situ reporter) PMID:30291162
- zig-1 (Zwei Ig domain protein zig-1): (Nematoda Life Stage, in situ reporter) PMID:11809975
- zig-2 (Zwei Ig domain protein zig-2): (Nematoda Life Stage, in situ reporter) PMID:11809975
- zig-3 (Zwei Ig domain protein zig-3): (Nematoda Life Stage, in situ reporter) PMID:11809975
- zig-4 (Zwei Ig domain protein zig-4): (Nematoda Life Stage, in situ reporter) PMID:11809975
- zig-5 (Zwei Ig domain protein zig-5): (Nematoda Life Stage, in situ reporter) PMID:11809975
- zig-8 (Zwei Ig domain protein zig-8): (Nematoda Life Stage, in situ reporter) PMID:11809975
- ZK792.1 (Acid phosphatase-like protein 2): (Nematoda Life Stage, in situ reporter) PMID:15338614

Structure: PVT
Neuron class of one interneuron, projects along ventral cord to ring.
Identifier: WBbt:0004070
Parent terms: is a interneuron; is a preanal ganglion neuron; is a nerve ring neuron
